Organism: Homo sapiens
Source: Harmonizome dataset GeneRIF Biological Term Annotations
Set type: biological term
Association: gene-biological term associations from literature-supported statements describing functions of genes
Measurement: association by literature curation

Genes (75):
- ADIPOQ (adiponectin, C1Q and collagen domain containing)
- ADRB1 (adrenoceptor beta 1)
- AHR (aryl hydrocarbon receptor)
- AHSG (alpha 2-HS glycoprotein)
- APOA1 (apolipoprotein A1)
- APOA4 (apolipoprotein A4)
- APOA5 (apolipoprotein A5)
- APOB (apolipoprotein B)
- APOBR (apolipoprotein B receptor)
- APOC3 (apolipoprotein C3)
- APOE (apolipoprotein E)
- AR (androgen receptor)
- ATF2 (activating transcription factor 2)
- BMP4 (bone morphogenetic protein 4)
- BTG2 (BTG anti-proliferation factor 2)
- C1QC (complement C1q C chain)
- CD36 (CD36 molecule (CD36 blood group))
- CD40 (CD40 molecule)
- CD40LG (CD40 ligand)
- CETP (cholesteryl ester transfer protein)
- CP (ceruloplasmin)
- CRP (C-reactive protein)
- CTSH (cathepsin H)
- CXCL8 (C-X-C motif chemokine ligand 8)
- CXCR2 (C-X-C motif chemokine receptor 2)
- CYBA (cytochrome b-245 alpha chain)
- F11R (F11 receptor)
- F3 (coagulation factor III, tissue factor)
- FABP4 (fatty acid binding protein 4)
- FTO (FTO alpha-ketoglutarate dependent dioxygenase)
- GGT1 (gamma-glutamyltransferase 1)
- HFE (homeostatic iron regulator)
- HIF1A (hypoxia inducible factor 1 subunit alpha)
- HLA-DRB1 (major histocompatibility complex, class II, DR beta 1)
- HP (haptoglobin)
- HSPD1 (heat shock protein family D (Hsp60) member 1)
- IL1R2 (interleukin 1 receptor type 2)
- IL4 (interleukin 4)
- IL6 (interleukin 6)
- ITGB2 (integrin subunit beta 2)
- KLF2 (KLF transcription factor 2)
- LEP (leptin)
- LIPG (lipase G, endothelial type)
- LPA (lipoprotein(a))
- LPL (lipoprotein lipase)
- MBL2 (mannose binding lectin 2)
- MIF (macrophage migration inhibitory factor)
- MTTP (microsomal triglyceride transfer protein)
- NAMPT (nicotinamide phosphoribosyltransferase)
- NOS3 (nitric oxide synthase 3)
- NPPB (natriuretic peptide B)
- NR4A3 (nuclear receptor subfamily 4 group A member 3)
- OLR1 (oxidized low density lipoprotein receptor 1)
- PCSK9 (proprotein convertase subtilisin/kexin type 9)
- PLA2G7 (phospholipase A2 group VII)
- PLAU (plasminogen activator, urokinase)
- PLAUR (plasminogen activator, urokinase receptor)
- PLG (plasminogen)
- PLIN1 (perilipin 1)
- PLTP (phospholipid transfer protein)
- PON1 (paraoxonase 1)
- PPARD (peroxisome proliferator activated receptor delta)
- PPARG (peroxisome proliferator activated receptor gamma)
- PPARGC1A (PPARG coactivator 1 alpha)
- RARRES2 (retinoic acid receptor responder 2)
- RETN (resistin)
- SELE (selectin E)
- SERPINA12 (serpin family A member 12)
- SERPINE1 (serpin family E member 1)
- SGMS1 (sphingomyelin synthase 1)
- TCF7L2 (transcription factor 7 like 2)
- TLR4 (toll like receptor 4)
- TLR6 (toll like receptor 6)
- TNF (tumor necrosis factor)
- TXN (thioredoxin)

Gene set: atherogenic
